Disease: arteriovenous malformation
Species: Xenopus tropicalis
Database: Alliance of Genome Resources disease annotations
Description: A hemangioma that is characterized by a configuration of blood vessels that shunts arterial blood directly into veins by bypassing the capillary system.
Identifier: DOID:11294
Synonyms: arteriovenous hemangioma; arteriovenous malformations; cirsoid aneurysm; racemose aneurysm; racemose angioma; racemose hemangioma
Parent terms: is a hemangioma; is a Vascular Malformations
Child terms with annotated genes: multiple cutaneous and mucosal venous malformations (1); arteriovenous malformations of the brain (12)
Evidence codes: IEA electronic annotation

Associated genes (20):
- ace (angiotensin I converting enzyme): marker via orthology, IEA based on Ace (Rno)
- acvrl1 (activin A receptor like type 1): implicated via orthology, IEA based on acvrl1 (Dre)
- arrb1 (arrestin beta 1): marker via orthology, IEA based on Arrb1 (Rno)
- arrb2 (arrestin beta 2): marker via orthology, IEA based on Arrb2 (Rno)
- col1a1 (collagen, type I, alpha 1): marker via orthology, IEA based on Col1a1 (Rno)
- des (desmin, gene 1): marker via orthology, IEA based on Des (Rno)
- eng (endoglin): implicated via orthology, IEA based on ENG (Hsa)
- fgf2 (fibroblast growth factor 2): marker via orthology, IEA based on FGF2 (Hsa)
- glmn (glomulin, FKBP associated protein): implicated via orthology, IEA based on GLMN (Hsa)
- map2 (microtubule associated protein 2): marker via orthology, IEA based on Map2 (Rno)
- mmp2 (matrix metallopeptidase 2): marker via orthology, IEA based on Mmp2 (Rno)
- mmp9.2 (matrix metallopeptidase 9 gene 2): marker via orthology, IEA based on MMP9 (Hsa), Mmp9 (Rno)
- nos3 (nitric oxide synthase 3): marker via orthology, IEA based on Nos3 (Rno)
- pik3ca (phosphatidylinositol-4,5-bisphosphate 3-kinase catalytic subunit alpha): implicated via orthology, IEA based on PIK3CA (Hsa)
- rasa1 (RAS p21 protein activator (GTPase activating protein) 1): implicated via orthology, IEA based on RASA1 (Hsa)
- rbp4 (retinol binding protein 4): marker via orthology, IEA based on RBP4 (Hsa)
- tek (TEK receptor tyrosine kinase): implicated via orthology, IEA based on TEK (Hsa)
- timp4 (TIMP metallopeptidase inhibitor 4): marker via orthology, IEA based on Timp4 (Rno)
- vegfa (vascular endothelial growth factor A): marker via orthology, IEA based on VEGFA (Hsa), Vegfa (Rno)
- vegfb (vascular endothelial growth factor B): marker via orthology, IEA based on VEGFA (Hsa), Vegfa (Rno)

Further genes annotated to more specific terms (8):
- kras (KRAS proto-oncogene, GTPase)
- lemd3 (LEM domain containing 3)
- notch4 (notch 4)
- il6 (interleukin 6)
- smad9 (SMAD family member 9)
- sars1 (seryl-tRNA synthetase 1)
- kdr (kinase insert domain receptor)
- kdrl (kinase insert domain receptor like)
